Organism: Caenorhabditis elegans
Source: WormEnrichr library GO Biological Process GeneRIF
Set type: genes linked to the term through PubMed papers that mention both

Genes (17):
nck-1, unc-5, mig-38, mpk-1, ocr-2, mig-10, sem-4, crml-1, egl-43, zfp-1, egl-17, osm-9, unc-73, gck-1, mom-5, mig-15, let-60

Gene set: negative regulation of cell migration (GO:0030336)
